Charcot-Marie-Tooth disease type 2A2B
Danio rerio, Alliance of Genome Resources disease annotations

A Charcot-Marie-Tooth disease type 2 characterized by onset of peripheral neuropathy in the first years of life that has material basis in homozygous or compound heterozygous mutation in the MFN2 gene on chromosome 1p36.22.

Identifier: DOID:0111557
Synonyms: AR-CMT2, Ouvrier type; autosomal recessive Charcot-Marie-Tooth disease, Ouvrier type; axonal Charcot-Marie-Tooth disease, autosomal recessive, type 2A2B; axonal Charcot-Marie-Tooth disease, type 2A2B; CHARCOT-MARIE-TOOTH DISEASE, AXONAL, AUTOSOMAL RECESSIVE, TYPE 2A2B; CMT2A2B
Parent terms: is a autosomal recessive disease; is a Charcot-Marie-Tooth Disease Type 2A2
Evidence codes: IEA electronic annotation

Associated genes (3):
- mfn1a (mitofusin 1a): implicated via orthology, IEA based on FZO1 (Sce)
- mfn1b (mitofusin 1b): implicated via orthology, IEA based on FZO1 (Sce)
- mfn2 (mitofusin 2): implicated via orthology, IEA based on FZO1 (Sce), MFN2 (Hsa)
